# MP:0005316 abnormal response to tactile stimuli

Organism: Mus musculus
Source: Enrichr library MGI Mammalian Phenotype 2017
Set type: genes associated with a phenotype

Genes (18):
Abcd4, Aldh2, Arhgef4, Clk1, Dst, Elmod1, Fgf11, Kcnip3, Kdm8, L1cam, Nos2, Rnf7, Slc38a10, Tcf7, Tmem68, Trpv4, Wrnip1, Xylb
